# Malignant lymphoma - lymphoplasmacytic

Organism: Homo sapiens
Source: Enrichr library DisGeNET
Set type: genes associated with a disease
Resource: https://www.disgenet.org

Genes (24):
BCL11A, BCL6, BCL9, BLM, BSG, CCND1, CCND2, CCND3, CD79A, CDR3, CXCR4, IGH, IGHV4-34, KRT20, LPL, MALT1, MS4A1, MYC, MYD88, NOS1, NOS2, PAX5, SLC35B2, SLC3A2
